Organism: Homo sapiens
Source: Harmonizome dataset GO Biological Process Annotations
Set type: biological process
Association: gene-biological process associations from curated gene annotations
Measurement: association by literature curation

Genes (10):
- WNT6 (Wnt family member 6)
- BMP2 (bone morphogenetic protein 2)
- AMELX (amelogenin X-linked)
- CD34 (CD34 molecule)
- TFAP2A (transcription factor AP-2 alpha)
- EDN1 (endothelin 1)
- CSF1 (colony stimulating factor 1)
- TGFB1 (transforming growth factor beta 1)
- NGFR (nerve growth factor receptor)
- EDNRA (endothelin receptor type A)

Gene set: positive regulation of odontogenesis
Any process that activates or increases the frequency, rate or extent of the formation and development of a tooth or teeth. (Gene Ontology, GO_0042482)
Link: http://amigo.geneontology.org/amigo/term/GO:0042482
